TG(22:4(7Z,10Z,13Z,16Z)/o-18:0/20:4(8Z,11Z,14Z,17Z))
Homo sapiens, Harmonizome dataset HMDB Metabolites of Enzymes

Link: http://www.hmdb.ca/metabolites/HMDB54905
Set type: metabolite
Association: protein-metabolite associations by manual literature curation
Measurement: association by literature curation

Genes (34):
- MTTP (microsomal triglyceride transfer protein)
- APOA5 (apolipoprotein A5)
- MOGAT3 (monoacylglycerol O-acyltransferase 3)
- CD36 (CD36 molecule (CD36 blood group))
- PNPLA3 (patatin like domain 3, 1-acylglycerol-3-phosphate O-acyltransferase)
- MGLL (monoglyceride lipase)
- APOA1 (apolipoprotein A1)
- LIPE (lipase E, hormone sensitive type)
- MOGAT2 (monoacylglycerol O-acyltransferase 2)
- APOB (apolipoprotein B)
- P4HB (prolyl 4-hydroxylase subunit beta)
- DGAT1 (diacylglycerol O-acyltransferase 1)
- MOGAT1 (monoacylglycerol O-acyltransferase 1)
- SLC27A1 (solute carrier family 27 member 1)
- CPT1B (carnitine palmitoyltransferase 1B)
- CPT2 (carnitine palmitoyltransferase 2)
- APOA4 (apolipoprotein A4)
- DGAT2 (diacylglycerol O-acyltransferase 2)
- APOE (apolipoprotein E)
- PNPLA4 (patatin like domain 4, phospholipase and triacylglycerol lipase)
- LIPG (lipase G, endothelial type)
- CETP (cholesteryl ester transfer protein)
- PNLIP (pancreatic lipase)
- APOC3 (apolipoprotein C3)
- LIPC (lipase C, hepatic type)
- PLB1 (phospholipase B1)
- CEL (carboxyl ester lipase)
- PNLIPRP2 (pancreatic lipase related protein 2 (gene/pseudogene))
- CPT1A (carnitine palmitoyltransferase 1A)
- LPL (lipoprotein lipase)
- LIPA (lipase A, lysosomal acid type)
- PNLIPRP1 (pancreatic lipase related protein 1)
- LIPF (lipase F, gastric type)
- CES1 (carboxylesterase 1)
